Organism: Drosophila melanogaster
Source: Alliance of Genome Resources curated wild-type expression

Genes expressed here (20):
- retinin (retinin): (pharate adult stage P8, RNA in situ) PMID:28477155
- mri (mrityu): (pupal stage, RNA in situ) PMID:17486548
- X11L (X11L): (pupal stage P6, immunohistochemistry) PMID:16380111
- gl (glass): (third instar larval stage, immunohistochemistry) PMID:8187644; (P-stage, immunohistochemistry) PMID:8187644
- aos (argos): (third instar larval stage, in situ reporter) PMID:1606617
- sv (shaven): (pharate adult stage P11(i), immunohistochemistry) PMID:19718746; (pharate adult stage P9, immunohistochemistry) PMID:19718746; 6 more
- B-H2 (BarH2): (pharate adult stage P12(i), immunohistochemistry) PMID:1346120; (pharate adult stage P11, immunohistochemistry) PMID:1346120; 12 more
- primo-2 (primo-2): (pharate adult stage P11, in situ reporter) PMID:10675607; (pharate adult stage P12, in situ reporter) PMID:10675607; 11 more
- Crys (Crystallin): (pharate adult stage P8, RNA in situ) PMID:28477155; (pupal stage, northern) PMID:10049575; 1 more
- sns (sticks and stones): (pupal stage P6, in situ reporter) PMID:20599904
- morgue (modifier of rpr and grim, ubiquitously expressed): (pharate adult stage P9, RT-PCR) PMID:12021768; (pharate adult stage P11(i), RT-PCR) PMID:12021768; 15 more
- hbs (hibris): (pupal stage P6, in situ reporter) PMID:20599904; (pupal stage P6, in situ reporter) PMID:15935781
- cindr (CIN85 and CD2AP related): (pupal stage P6, immunohistochemistry) PMID:18362180; (pupal stage P7, immunohistochemistry) PMID:18362180
- primo-1 (primo-1): (pupal stage P6, RNA in situ) PMID:10675607; (pharate adult stage P10, in situ reporter) PMID:10675607; 13 more
- ec (echinus): (pupal stage, RNA in situ) PMID:17612403; (pupal stage, in situ reporter) PMID:17612403
- rst (roughest): (pupal stage, immunohistochemistry) PMID:11324581; (pupal stage P6, immunohistochemistry) PMID:15935781; 2 more
- spi (spitz): (pupal stage P6, immunohistochemistry) PMID:9584131
- ttk (tramtrack): (pupal stage, immunohistochemistry) PMID:10224262
- w (white): (adult stage, immunohistochemistry) PMID:18931318
- klu (klumpfuss): (pupal stage, RNA in situ) PMID:15172685

Structure: primary pigment cell
Retinal pigment cell that is part of an ommatidium. Each ommatidium has two primary pigment cells. These cells line the pseudocone and are in contact basally with the cone cells. They contain coarse granules of ommochrome screening pigment. Along with the cone cells, they secrete the lens.
Identifier: FBbt:00004231
Parent terms: is a pigment cell; part of ommatidium
